Organism: Xenopus laevis
Source: Alliance of Genome Resources disease annotations
Evidence codes: IEA electronic annotation

Associated genes (2):
- pxdn.L (peroxidasin L homeolog): implicated via orthology, IEA based on PXDN (Hsa)
- pxdn.S (peroxidasin S homeolog): implicated via orthology, IEA based on PXDN (Hsa)

Disease: anterior segment dysgenesis 7
An anterior segment dysgenesis that has material basis in homozygous or compound heterozygous mutation in the PXDN gene on chromosome 2p25.
Identifier: DOID:0080612
Synonyms: ASGD7; COPOA; sclerocornea with other ocular anomalies
Parent terms: is a autosomal recessive disease; is a anterior segment dysgenesis
